Gene list: GOBP_DOUBLE_STRAND_BREAK_REPAIR_INVOLVED_IN_MEIOTIC_RECOMBINATION
Species: Mus musculus
Database: MSigDB 2026.2.Mm, GO biological process
Description: double-strand break repair involved in meiotic recombination
Exact source: GO:1990918

Members (20):
- Brca2 (breast cancer 2, early onset)
- Brip1 (BRCA1 interacting protein C-terminal helicase 1)
- Brme1 (break repair meiotic recombinase recruitment factor 1)
- Dmc1 (DNA meiotic recombinase 1)
- Fancd2 (Fanconi anemia, complementation group D2)
- Fignl1 (fidgetin-like 1)
- Firrm (FIGNL1 interacting regulator of recombination and mitosis)
- Hsf2bp (heat shock transcription factor 2 binding protein)
- Majin (membrane anchored junction protein)
- Mcmdc2 (minichromosome maintenance domain containing 2)
- Morc2b (microrchidia 2B)
- Prdm9 (PR domain containing 9)
- Rad51 (RAD51 recombinase)
- Spidr (scaffolding protein involved in DNA repair)
- Spo11 (SPO11 initiator of meiotic double stranded breaks)
- Swsap1 (SWIM type zinc finger 7 associated protein 1)
- Terb1 (telomere repeat binding bouquet formation protein 1)
- Terb2 (telomere repeat binding bouquet formation protein 2)
- Zcwpw1 (zinc finger, CW type with PWWP domain 1)
- Zswim7 (zinc finger SWIM-type containing 7)
